Pathway: Beta2 adrenergic receptor signaling pathway
Species: Homo sapiens
Database: PANTHER Pathway, Enrichment Map gene sets
Identifier: P04378

Genes (24):
ADCY2 ADCY7 ADRB2 GNAL GNB1 GNB2 GNB3 GNB4 GNB5 GNG10 GNG12 GNG2 GNG3 GNG4 GNG5 GNG7 GNG8 GNGT2 PRKACA PRKACB PRKACG PRKAR2A PRKAR2B PRKX
